# choroid disease

Organism: Rattus norvegicus
Source: Alliance of Genome Resources disease annotations
Evidence codes: IDA direct assay; IEA electronic annotation; IEP expression pattern; IMP mutant phenotype

An uveal disease that is located in the choroid.

Associated genes (41):
- RT1-CE1 (RT1 class I, locus1): implicated via orthology, IEA based on HLA-B (Hsa)
- Hif1a (hypoxia inducible factor 1 subunit alpha): marker, IEP PMID:21063852
- RT1-M2 (RT1 class Ib, locus M2): implicated via orthology, IEA based on HLA-B (Hsa)
- RT1-M10-ps4 (RT1 class I, locus M10, pseudogene 4): implicated via orthology, IEA based on HLA-B (Hsa)
- RT1-CE14 (RT1 class I, locus CE14): implicated via orthology, IEA based on HLA-B (Hsa)
- Ccr3 (C-C motif chemokine receptor 3): marker via orthology, IEA based on CCR3 (Hsa)
- C2 (complement C2): implicated via orthology, IEA based on C2 (Hsa)
- RT1-A1 (RT1 class Ia, locus A1): implicated via orthology, IEA based on HLA-B (Hsa)
- Aoc3 (amine oxidase, copper containing 3): implicated, IMP PMID:18436961
- Itgav (integrin subunit alpha V): implicated, IMP PMID:15287373
- Icam1 (intercellular adhesion molecule 1): marker, IEP PMID:20497436
- RT1-CE2 (RT1 class I, locus CE2): implicated via orthology, IEA based on HLA-B (Hsa)
- Vegfa (vascular endothelial growth factor A): implicated via orthology, IEA based on VEGFA (Hsa) | marker, IEP PMID:19013152
- Eln (elastin): implicated via orthology, IEA based on ELN (Hsa)
- Tymp (thymidine phosphorylase): marker, IEP PMID:12556409
- RT1-CE16 (RT1 class I, locus CE16): implicated via orthology, IEA based on HLA-B (Hsa)
- Mmp9 (matrix metallopeptidase 9): implicated, IDA PMID:25314292 | marker via orthology, IEA based on MMP9 (Hsa)
- Adipoq (adiponectin, C1Q and collagen domain containing): implicated, IDA PMID:22633972 | marker, IEP PMID:16689928
- H2-m10.6l (histocompatibility 2, M region locus 10.6 like): implicated via orthology, IEA based on HLA-B (Hsa)
- Ptch1 (patched 1): marker, IEP PMID:21063852
- Htra1 (HtrA serine peptidase 1): implicated via orthology, IEA based on HTRA1 (Hsa)
- Serpinf1 (serpin family F member 1): implicated via orthology, IEA based on SERPINF1 (Hsa) | marker, IEP PMID:15312607
- Dll4 (delta like canonical Notch ligand 4): marker, IEP PMID:21063852; IEP PMID:21526177
- Serpine1 (serpin family E member 1): implicated, IDA PMID:26610445 | implicated via orthology, IEA based on SERPINE1 (Hsa)
- Kdr (kinase insert domain receptor): implicated via orthology, IEA based on KDR (Hsa) | implicated, IMP PMID:12937991; IDA PMID:15249365
- Smo (smoothened, frizzled class receptor): implicated, IMP PMID:21063852
- Cfb (complement factor B): implicated via orthology, IEA based on C2 (Hsa), CFB (Hsa)
- Crp (C-reactive protein): marker via orthology, IEA based on CRP (Hsa)
- Fgf2 (fibroblast growth factor 2): marker, IEP PMID:10359334
- Lep (leptin): marker, IEP PMID:25380250
- Cfh (complement factor H): implicated via orthology, IEA based on CFH (Hsa)
- Hgf (hepatocyte growth factor): marker, IEP PMID:19013152
- Flt1 (Fms related receptor tyrosine kinase 1): implicated, IMP PMID:23804076 | implicated via orthology, IEA based on FLT1 (Hsa)
- Mmp13 (matrix metallopeptidase 13): marker via orthology, IEA based on MMP13 (Hsa)
- RT1-CE11 (RT1 class I, locus CE11): implicated via orthology, IEA based on HLA-B (Hsa)
- Il10 (interleukin 10): implicated via orthology, IEA based on IL10 (Hsa)
- RT1-A2 (RT1 class Ia, locus A2): implicated via orthology, IEA based on HLA-B (Hsa)
- Mmp2 (matrix metallopeptidase 2): marker via orthology, IEA based on MMP2 (Hsa) | implicated, IDA PMID:25314292
- Il2 (interleukin 2): marker via orthology, IEA based on IL2 (Hsa)
- RT1-S3 (RT1 class Ib, locus S3): implicated via orthology, IEA based on HLA-B (Hsa)
- Gli1 (GLI family zinc finger 1): marker, IEP PMID:21063852

Further genes annotated to more specific terms (11):
Best1, Chm, Chml, Col2a1, Gucy2e, Il6, Oat, Plk4, Prph2, Tubgcp4, Tubgcp6

Identifier: DOID:1417
Synonyms: choroidal disease; choroid diseases
Parent terms: is a uveal disease
Child terms with annotated genes: autosomal dominant vitreoretinochoroidopathy (1); choroiditis (17); gyrate atrophy (1); Microcephaly and Chorioretinopathy (3); choroidal sclerosis (2); Choroideremia (2)
